# daunorubicin metabolic process (GO:0044597)

Organism: Homo sapiens
Source: miEAA, GO Annotations indirect mature

microRNAs (173):
hsa-miR-650, hsa-miR-6760-5p, hsa-miR-5189-5p, hsa-miR-342-5p, hsa-miR-1226-3p, hsa-miR-6864-3p, hsa-miR-4676-3p, hsa-miR-3614-5p, hsa-miR-4736, hsa-miR-365b-5p, hsa-miR-3940-3p, hsa-miR-1207-5p, hsa-miR-6890-5p, hsa-miR-4522, hsa-miR-518a-5p, hsa-miR-6888-3p, hsa-miR-6088, hsa-miR-7151-3p, hsa-miR-3164, hsa-miR-3167, hsa-miR-519d-3p, hsa-miR-5585-3p, hsa-miR-9-5p, hsa-miR-3185, hsa-miR-661,
hsa-miR-3612, hsa-miR-4269, hsa-miR-520h, hsa-miR-216a-5p, hsa-miR-1246, hsa-miR-3672, hsa-miR-891a-3p, hsa-miR-6820-3p, hsa-miR-612, hsa-miR-1290, hsa-miR-6878-5p, hsa-miR-544b, hsa-miR-3179, hsa-miR-17-5p, hsa-miR-345-5p, hsa-miR-134-5p, hsa-miR-4433a-3p, hsa-miR-6829-3p, hsa-miR-6754-5p, hsa-miR-3065-5p, hsa-miR-142-3p, hsa-miR-1468-5p, hsa-miR-758-3p, hsa-miR-8055, hsa-miR-648,
hsa-miR-98-5p, hsa-miR-548aw, hsa-miR-186-5p, hsa-miR-6500-3p, hsa-miR-873-3p, hsa-miR-3187-5p, hsa-miR-548ax, hsa-miR-939-3p, hsa-miR-212-5p, hsa-miR-497-5p, hsa-miR-7150, hsa-miR-6715b-5p, hsa-miR-8052, hsa-miR-15b-5p, hsa-miR-6511a-5p, hsa-miR-5585-5p, hsa-miR-922, hsa-miR-4708-5p, hsa-miR-93-5p, hsa-miR-450b-5p, hsa-miR-135a-3p, hsa-miR-4772-3p, hsa-miR-106b-5p, hsa-miR-876-5p, hsa-miR-128-3p,
hsa-miR-6791-3p, hsa-miR-660-3p, hsa-miR-1200, hsa-miR-452-5p, hsa-miR-6860, hsa-miR-526b-3p, hsa-miR-4474-3p, hsa-miR-943, hsa-miR-7515, hsa-miR-557, hsa-miR-6510-3p, hsa-miR-3120-5p, hsa-miR-4796-3p, hsa-miR-34b-3p, hsa-miR-615-5p, hsa-miR-1910-3p, hsa-miR-20b-5p, hsa-miR-4270, hsa-miR-16-5p, hsa-miR-4511, hsa-miR-20a-5p, hsa-miR-155-5p, hsa-miR-6869-5p, hsa-miR-4439, hsa-miR-6753-5p,
hsa-miR-4694-3p, hsa-miR-4513, hsa-let-7b-5p, hsa-miR-4708-3p, hsa-miR-106a-5p, hsa-miR-7108-5p, hsa-miR-6861-3p, hsa-miR-7-5p, hsa-miR-2467-3p, hsa-miR-4441, hsa-miR-4757-5p, hsa-miR-325, hsa-miR-6864-5p, hsa-miR-3199, hsa-miR-527, hsa-miR-6878-3p, hsa-miR-145-5p, hsa-miR-3609, hsa-miR-4695-5p, hsa-miR-129-5p, hsa-miR-520g-3p, hsa-miR-6838-5p, hsa-miR-424-5p, hsa-miR-6890-3p, hsa-miR-15a-5p,
hsa-miR-6804-3p, hsa-miR-3162-5p, hsa-miR-143-3p, hsa-miR-3136-5p, hsa-miR-4739, hsa-miR-6808-3p, hsa-miR-1224-3p, hsa-miR-196a-3p, hsa-miR-548ah-5p, hsa-miR-548ao-5p, hsa-miR-3664-5p, hsa-miR-216a-3p, hsa-miR-4756-5p, hsa-miR-6849-3p, hsa-miR-365a-5p, hsa-miR-4438, hsa-miR-7113-5p, hsa-miR-4763-3p, hsa-miR-6855-3p, hsa-miR-3688-5p, hsa-miR-3123, hsa-miR-7704, hsa-miR-892c-3p, hsa-miR-3611, hsa-miR-1321,
hsa-miR-34a-5p, hsa-let-7d-5p, hsa-miR-6857-3p, hsa-miR-3133, hsa-miR-4770, hsa-miR-1244, hsa-miR-628-3p, hsa-miR-1-3p, hsa-miR-1286, hsa-miR-3681-3p, hsa-miR-6744-3p, hsa-miR-1304-3p, hsa-miR-1285-3p, hsa-miR-193b-3p, hsa-miR-3680-3p, hsa-miR-6787-3p, hsa-miR-195-5p, hsa-miR-3118, hsa-miR-6736-3p, hsa-miR-4324, hsa-miR-6813-3p, hsa-miR-3919, hsa-miR-507
